# negative regulation of mitochondrial fusion

Organism: Nakaseomyces glabratus CBS 138
Source: Gene Ontology annotations
Aspect: biological process
Evidence codes: IEA electronic annotation

Any process that decreases the frequency, rate or extent of merging of two or more mitochondria within a cell to form a single compartment.

Genes annotated directly (1):
- CAGL0M03399g: acts upstream of or within, IEA

Identifier: GO:0010637
Parent terms: is a regulation of mitochondrial fusion; is a negative regulation of organelle organization; is a negative regulation of developmental process
Regulates: negatively regulates mitochondrial fusion
